Retinal vascular tortuosity
Homo sapiens, Enrichr library DisGeNET

Set type: genes associated with a disease
Resource: https://www.disgenet.org

Genes (17):
MT-CO3, NDUFS2, ESS2, COL4A1, DGCR6, DGCR2, MT-ATP6, TBX1, MT-ND4L, MT-CYB, MT-ND4, MT-ND2, MT-ND6, MT-ND5, MT-CO1, DGCR8, MT-ND1
